# IRF1 19129219 CHIPCHIP H3396 HUMAN

Organism: Homo sapiens
Source: ChEA3, literature ChIP-seq library
Content: genes bound by the factor in one published ChIP-seq study

Putative targets (171):
MIPEP H3C14 CLK1 BRIP1 RFFL FRMD6 ZNF425 MLPH NAA20 HSPH1 NIPSNAP1 CCNT2 ATG2A NSMCE2 HBS1L KCNT2 ADGRE5 DCC PEPD HEG1 WDR5 STEAP4 GORAB ALDH4A1 PCNA
PLIN2 ATF3 CHAC1 PSMA6 ASNSD1 TXN2 HELZ PTPN3 YBX3 SAMD13 DHRS13 CHAF1B KYAT1 DDX17 YPEL2 ALK CNOT4 EPHX4 ACBD6 DNAAF4 LINC01169 INTS2 SLC25A29 FUT8 SHROOM3
ZNF77 NLGN1 TRHDE SRRM3 GTF2B PLAGL1 NTM FBXL18 FBXO4 CCNQ ZIC3 ATP5MG STAG2 ESRP2 ILK KCTD7 VEZT PIGG CYB5D2 KAT8 ACP2 MCM7 LIPE-AS1 WDR18 PTPRN2
GET1 FBXO43 ZBTB5 EMC1 ZEB2 RPL24 CHRM5 RAB2B AASS PTPN4 RPSA ZKSCAN3 ATP6V1E1 B9D2 RNF168 RNPS1 LINC00652 CTDSPL2 TDH ONECUT3 SLC1A2 PISD TOR1AIP1 AKAP12 HLA-E
POU6F2 SLC2A2 ZNF333 ZNF502 UNG MC5R PI4K2B CD226 TUBB2A STXBP5L AARSD1 RGS13 FXR2 PDE4B ARHGEF11 NCOR1 UBXN7 HPGD UNC13C TRDMT1 SNTB1 PRELID2 LCMT1 TNRC18 RASSF5
FXN TBX3 NFATC2IP RARB GLYCTK DUSP6 RAB11A RGS20 RAB11B FBN3 HLA-DQA1 POLR1B TMEM65 SPIDR CDCA8 SPAG1 DOCK2 PICALM CSRP1 RBMX GFOD1 ZNF26 TCF7L1 TMEM119 DMAC2
ARNT HK1 NSUN4 CD48 EXOC5 GOLPH3 CYP1A1 NUDT4 BARD1 GLYATL1 H2BC5 SIX3 H2BC4 RPL34 CREB3L1 HNRNPC NCKAP5 OAS3 GAPDHS CHD9 TMEFF1
